Organism: Xenopus tropicalis
Source: Gene Ontology annotations
Aspect: biological process
Evidence codes: IBA biological aspect of ancestor; IEA electronic annotation; ISS sequence or structural similarity

Genes annotated directly (4):
- bmp7 (bone morphogenetic protein 7, gene 1): acts upstream of or within, IEA
- hes1 (hes family bHLH transcription factor 1): involved in, IBA
- hes7.2 (hes family bHLH transcription factor 7): involved in, IBA
- rest (RE1 silencing transcription factor): involved in, IBA

Genes annotated directly: acts upstream of or within, ISS (4):
irx2, irx3, lmo4, lmo4.2

GO term: negative regulation of neuron differentiation
Any process that stops, prevents, or reduces the frequency, rate or extent of neuron differentiation.
Identifier: GO:0045665
Synonyms: down regulation of neuron differentiation; down-regulation of neuron differentiation; downregulation of neuron differentiation
Parent terms: is a negative regulation of cell differentiation; is a regulation of neuron differentiation
Regulates: negatively regulates neuron differentiation
